GO term: SNARE complex disassembly
Species: Gallus gallus
Database: Gene Ontology annotations
Description: The disaggregation of the SNARE protein complex into its constituent components. The SNARE complex is a protein complex involved in membrane fusion; a stable ternary complex consisting of a four-helix bundle, usually formed from one R-SNARE and three Q-SNAREs with an ionic layer sandwiched between hydrophobic layers.
Identifier: GO:0035494
Parent terms: is a protein-containing complex disassembly; part of vesicle-mediated transport
Aspect: biological process
Evidence codes: IBA biological aspect of ancestor; IEA electronic annotation

Genes annotated directly (2):
- NAPB (NSF attachment protein beta): involved in, IBA
- NSF (N-ethylmaleimide sensitive factor, vesicle fusing ATPase): involved in, IEA
